# SOX14 (SRY-box transcription factor 14)

Organism: Homo sapiens
Source: ChEA3 tissue library, liver
Content: genes co-expressed with the factor in samples of this tissue

Co-expressed genes (300):
SCGB1D2, SLC26A9, CRYM, MOS, MBOAT4, GLYATL1P4, IRF4, C5AR2, CHST8, ARPP21, FAM167A, ACKR3, FOXC2, GLDN, INSL4, CTH, RP11-405A12.1, ADGRG3, MTMR7, CYP19A1, KLHL29, LYPD1, DNER, GABRB3, NPY5R,
POLR2C, TMEM163, SLC10A6, SLC22A17, TNRC6C, DASS-397D15.4, CDIPT, WDR91, HSPB6, DLL1, PDX1, AC098828.3, GGT1, BBS2, GALNTL6, PKD1L2, PRSS33, FBXO25, ASS1, SLC16A14, PRAMEF13, RIMBP2, AIF1L, NOCT, UMODL1,
RP11-779O18.4, HES4, RSPO3, TGFBR1, PRAMEF14, GPT, ZMYND15, DLL4, IL17D, FZD10, APOLD1, BCL2L10, HNRNPA1P21, PLA2G2A, UNC13A, NRG2, PRKACA, GLYATL1B, GABRA5, ARG2, PDE10A, FAM43A, RP11-98F19.1, CASTOR3P, FOXQ1,
IGHVII-43-1D, GHRH, UNC5D, RP11-310A13.2, ITGA7, PRAMEF32P, HPD, CYBA, SFMBT2, GCNT1P4, SDS, SCN4B, ASPHD1, C9orf57, FXYD2, PRODH, MAFK, GNB5, TTYH2, SLC25A25, DNAAF1, LPCAT1, AC007325.2, DCLK2, ADGRG5,
EARS2, NANOGP7, BABAM2, OAT, PRKG2, OTOG, NPY1R, DIP2C-AS1, RP3-468K18.7, NOL3, SEPTIN12, RAP1GAP, SERHL2, VPS4A, CA5A, HSPA4L, PAK3, CPE, TOB1, FBXO8, KCNK9, PLVAP, TMEM202, MSRB1, DDIT4L,
METRN, RP11-70K10.2, TMEM273, STRC, ANKRD37, AMFR, CIDEA, RP11-248B24.5, TLE6, CA12, RP11-314N13.10, RASD1, ERFE, ZSCAN5B, MROH1, TENT4A, CRCP, SLC5A4, NKX1-2, RPRML, SLCO1C1, SFRP2, OR1F2P, MRAP, RP11-166N6.1,
CFAP263, GABRD, UBE2V1P8, TRAP1, GOT2, OR1F1, NR4A1, GLCE, CFD, NQO1, TCF25, IL20, EGR3, PEPD, CRIP3, PCDH12, LITAF, RP11-618I10.2, MROH5, ZBTB38, GALNS, CBX8, PAEP, HSPB8, RP11-404P21.9,
PDF, AC007326.9, RBP4, PDE4B, JAG1, SMAD9, WDR13, MTCO3P12, ZNF703, SDCBP2, TAFA5, SIK1, UBALD1, FA2H, AKAP7, GRAMD4, DGCR6, EVA1C, CYP21A2, ANKRD13C-DT, VPS37A, HOXB9, VPS9D1, BTG4, EME2,
MTMR9LP, LPAR3, SEZ6L2, SLC33A2, FZD8, SLC25A38, PIGA, MYH4, PCK1, FAT1, RP11-515C16.7, COQ9, FP325331.1, AF228730.8, TGIF1, GOT1, ACO2, ASL, MTFR1, GPR4, NPTX2, RP1-59B16.1, HIGD1B, CH17-78J1.1, CCDC88C,
MMP15, AC000095.9, CCDC177, CIAPIN1, LMF1, DYSF, UQCRC2, SPTBN4, SCARA5, GABARAPL1, DUSP5, GSR, PDE3A, AC096582.8, CLDN15, USH1C, AGA, CXCL16, FAM234A, AK8, SARAF, KLHL21, NR4A2, ADGRG1, CATIP,
CLN3, PHC2, ZSCAN5C, TAS2R38, GLYR1, BRINP1, SLCO4A1, PACSIN2, XKR3, DHDDS, CRABP2, AXIN2, COX4I1, SLC5A11, PERP, MVP, KANK3, ATP6V0C, NPIPB11, FAM171B, HOXB8, RIDA, PAM16, PSME3IP1, AC013444.1,
SLC22A31, SLC6A3, CKMT2, RND1, ATF3, TYW1B, PRAMEF4, MTHFSD, NRARP, KCTD13, SPG7, MCF2L, IFNGR1, MED9, RPL12P23, SGPL1, OSBPL9, OPN3, SDHAP3, WWP2, TMEM161A, RAPGEF3, NKX1-1, DENND3, SEMA5B
